# COPII-coated vesicle budding

Organism: Homo sapiens
Source: miEAA, miRPathDB GO Biological process mature

microRNAs (4):
hsa-miR-376c-3p, hsa-miR-15b-5p, hsa-miR-152-3p, hsa-miR-214-3p
